lymphatic malformation 6
Rattus norvegicus, Rat Genome Database disease ontology annotations

A form of generalized lymphatic dysplasia (GLD), which is characterized by a uniform, widespread lymphedema affecting all segments of the body, with systemic involvement such as intestinal and/or pulmonary lymphangiectasia, pleural effusions, chylothoraces and/or pericardial effusions. (OMIM)

Identifier: DOID:9000957
Synonyms: DIFFUSE LYMPHATIC MALFORMATION; GENERALIZED LYMPHATIC DYSPLASIA OF FOTIOU; Hereditary Lymphedema III; LMPH3; LMPHM6; PIEZO1-RELATED GENERALIZED LYMPHATIC DYSPLASIA WITH NON-IMMUNE HYDROPS FETALIS
Parent terms: is a hereditary lymphedema
Evidence codes: ISO sequence orthology

Genes annotated directly (2):
- Piezo1 (piezo-type mechanosensitive ion channel component 1): ISO from OMIM; ISO from ClinVar PMID:17576681
- Tbx19 (T-box transcription factor 19): ISO from ClinVar PMID:25741868
